# establishment or maintenance of bipolar cell polarity

Organism: Aspergillus nidulans FGSC A4
Source: Gene Ontology annotations
Aspect: biological process
Evidence codes: IBA biological aspect of ancestor

Any cellular process that results in the specification, formation or maintenance of a bipolar intracellular organization or cell growth patterns.

Genes annotated directly (2):
- ANIA_06685 (putative cellular morphogenesis protein (Rax2)): involved in, IBA
- teaA (protein teaA): involved in, IBA

Identifier: GO:0061245
Parent terms: is a establishment or maintenance of cell polarity
